GO term: monoatomic anion transport
Species: Nakaseomyces glabratus CBS 138
Database: Gene Ontology annotations
Description: The directed movement of a monoatomic anion, into, out of or within a cell, or between cells, by means of some agent such as a transporter or pore. Monatomic anions (also called simple anions) are negatively charged ions consisting of exactly one atom.
Identifier: GO:0006820
Parent terms: is a monoatomic ion transport
Child terms with annotated genes: chloride transport (1); monoatomic anion transmembrane transport (3)
Aspect: biological process
Evidence codes: IEA electronic annotation

Genes annotated directly (1):
- CAGL0J08294g: acts upstream of or within, IEA

Further genes annotated to more specific terms (4):
CAGL0J09900g, CAGL0D04422g, CAGL0I01628g, CAGL0C01287g
